microRNA set: Chromosome 24
Species: Gallus gallus
Database: miEAA, miRBase Chromosomes precursor

microRNAs (14):
- gga-mir-34b
- gga-mir-125b-1
- gga-mir-1667
- gga-mir-6671
- gga-mir-100
- gga-mir-1466
- gga-mir-1601
- gga-mir-1807
- gga-mir-1758
- gga-mir-6675
- gga-mir-12250
- gga-mir-34c
- gga-mir-12249
- gga-let-7a-2
